GO term: phosphatidylserine flippase activity
Species: Macaca mulatta
Database: Gene Ontology annotations
Description: Catalysis of the movement of phosphatidylserine from the exoplasmic to the cytosolic leaflet of a membrane, using energy from the hydrolysis of ATP.
Identifier: GO:0140346
Synonyms: phosphatidylserine flippase activity (exoplasmic to cytosolic leaflet)
Parent terms: is a aminophospholipid flippase activity; is a glycerophospholipid flippase activity
Aspect: molecular function
Evidence codes: IEA electronic annotation

Genes annotated directly (3):
- ATP11A (ATPase phospholipid transporting 11A): enables, IEA
- ATP11C (ATPase phospholipid transporting 11C): enables, IEA
- ATP8A1 (ATPase phospholipid transporting 8A1): enables, IEA
